Organism: Homo sapiens
Source: Harmonizome dataset TargetScan Predicted Nonconserved microRNA Targets
Set type: microRNA
Association: target gene-microRNA associations predicted using nonconserved miRNA seed sequences
Measurement: association by computational motif search

Genes (461):
CXCL8, DENND4A, CERKL, RPS6KA5, SLC2A5, PAG1, SYF2, CEP97, RNF6, EMC7, ZSCAN20, DDIAS, MYOC, NWD2, CEP192, CCDC122, PSMA2, ELOVL3, KDM3B, TMEM176B, TSPAN33, ALX4, LRRC34, ADAM29, TAF1B,
GMCL1, CXXC4, CRIPT, RBIS, PEX11B, IFT70A, KLRC1, EPCAM, PCDH11X, RHAG, KLRC2, PAK5, TLR6, TMPRSS11E, SLC22A10, CXCR6, PCDH11Y, VSIG1, CTSS, VSX1, DSCR4, TMTC4, OSTC, TRMT11, CD69,
COL24A1, ALDH9A1, SEPTIN10, TBC1D8B, STK11, LAYN, ATP8B3, DHFR, PRRX1, CACNA1D, FLG2, ADAMTS19, SELENOP, TFAM, STRIP1, PGM2, IL1RAP, TBX18, GHSR, VPS35L, CAPN7, HDDC2, SGPP1, LCE1F, STK25,
DERL2, ANKRD20A3P, ANKRD20A2P, PTGER3, WBP11, KDM5A, MTMR11, SLCO1A2, CFAP65, KLK4, ANKRD20A1, PATE4, TENM1, CCR2, ANKRD20A4P, ARHGAP36, ABCA3, LCE1E, ARFGEF3, ARHGAP19, GADL1, CAST, SRC, P2RX7, ABITRAM,
GABRG1, ZMAT4, FAM169A, ZNF552, SLC14A1, PTGER4, CHL1, LNPEP, TGM5, FRG2, TK2, DBX2, RBFOX1, GOLGA6L6, MSX2, GOLGA6L1, SNAP47, IFI6, ARHGAP24, ESM1, STAG2, KCNJ2, TRABD2A, PPP1R1B, ZNF557,
ARID3A, MAPK6, KRTAP3-2, BCL11A, HIGD1A, IGF2BP3, CKS1B, PDE10A, PLEKHG7, ZNF200, STK39, MASP1, MINDY1, KCNIP1, TIAL1, ALG10B, PLS1, GSG1, CTDSPL, FAM124A, LCK, ZFP1, CBS, GALNT3, ARHGAP39,
ZNF568, ZNF587B, EYA3, MYO9B, C17orf78, C17orf75, FLNB, GPN1, PBLD, UBE2Q2, RBM28, C21orf58, RCC1L, STYXL2, SNRNP200, DAP, PNPLA4, SRRM2, CSF2RB, AMOTL2, PTPN21, CTAGE1, LIPA, IL21, SMARCE1,
ZNF197, SLC5A1, C9orf40, ZMYM4, CCDC170, TMEM212, XKR7, NLGN4Y, ZNF586, MAGI3, SPAG8, CDS1, CTAGE4, SLAMF6, RASAL2, ITIH6, ZNF839, ZBED11, FBXO21, COX15, XKRY, LRRC1, ADAM7, PLEKHA5, PLEKHG1,
ADAMTS14, NAIF1, CD1E, PKP2, XKRYP7, CTBS, RIOX2, SRSF8, TPBGL, TMEM215, GNLY, KCNMA1, AGBL3, SHC2, TLN2, RIOK2, CTAGE9, SCN2A, LIN9, MMS22L, LCE1A, MELTF, ATP23, SPOCK2, KCNAB1,
GFRA4, TIFA, NUP58, RERE, CCDC140, PPM1E, SRPRA, TEX2, MICALL1, FIGN, MYO5B, HMGN1, PTPN5, RBM12B, MS4A2, MYOZ2, RIF1, PPP6C, IRX2, MYRIP, GCNT4, RRM2, CNDP1, STIM2, MXD1,
WNT5A, WFDC5, SLC35D1, ZNF385C, ST7L, TPD52L1, AZIN1, SEC22C, ADD3, IL1R1, OSBPL3, AIFM3, METTL15, ONECUT2, RAB27A, NOL10, SASH1, AK3, IMPG1, NPM1, ACBD3, SCP2, SFT2D3, COMMD9, MCM3,
TOP3A, LAIR1, SLC22A3, RFC3, PALS1, MTFMT, GYS1, POMGNT2, DMXL1, GNAZ, GNAL, LEFTY1, UNC5B, CWF19L1, MMAB, ARHGAP30, ASPH, PREB, ST3GAL5, EID1, AFG3L2, MYB, UNC119B, NIN, ZNF776,
CCDC142, COX18, CD302, SDHC, IKZF1, ARC, LY75-CD302, GPATCH1, ALAS1, GALNT7, CREG2, EDRF1, MS4A14, RTL5, ZNF596, LRRFIP1, RTKN2, EIF4A3, TRIM26, MOGS, SLC9A9, PAK3, CLDN6, SELENOS, ARHGAP5,
SRSF6, PHF8, RELA, SAMD9, NANOS1, ANO3, ZNF480, DCUN1D3, TMEM123, LPCAT2, ARMC1, B3GLCT, TPP1, ILF3, FAM204A, PTPDC1, DUSP3, USP6NL, MAPKAPK3, PHTF2, LRP3, CD55, SELE, LYN, ZCCHC7,
KCNIP4, THEM6, SLC36A3, USP15, COA5, GBP1, TMEM255A, MARF1, MGA, FHOD3, SLC12A7, KCNA1, ZNF519, WIPF1, RBM26, ZNF624, EGFR, UBASH3B, ZBTB41, IQCK, PPIP5K2, ZNF674, SLFN5, FAM32A, ARMCX3,
MAP7D1, GLRX, HECA, QSER1, GGN, BTN3A2, PLEKHH1, ASB12, GPR161, CAND1, IFT80, KLHL24, KCNK1, LDHAL6A, MFAP1, RPL27A, FMN1, TNFSF13, GRIK1, ADGRE2, FCMR, SLC38A1, TMOD1, TAF12, ZNF662,
GLE1, DHX34, COLGALT2, HOXC10, IMPACT, HECTD2, PRG3, NLRP9, CRIPTO, TSNAX, QKI, RPL32, TRH, PNPO, EGR3, KLK2, MRPL32, DPF2, ZEB1, GDAP2, RUNDC1, RAB34, PTBP3, TSPAN18, ZNF510,
RNF187, ZNF786, SETDB2, FTH1, RASEF, ZFPM2, SDR42E1, CLK4, RSAD2, SAXO6, ZBTB38, LMBRD1, TMC2, TMEM61, KLHL5, LINC02902, WASHC4, RBM14, C10orf55, PRH2, FBXO28, SIAE, MYOZ3, FGF23, CYB5R5,
AGTR2, HR, GXYLT1, SLC4A9, ZNF331, KPNA5, FRZB, KLHL15, SEC14L5, SLC16A7, NAB1

Gene list: hsa-miR-4782-5p
Link: http://www.targetscan.org/cgi-bin/targetscan/vert_70/targetscan.cgi?mirg=hsa-miR-4782-5p
